adenylate cyclase-activating G protein-coupled receptor signaling pathway
Candidozyma auris, Gene Ontology annotations

A G protein-coupled receptor signaling pathway in which the signal is transmitted via the activation of adenylyl cyclase activity which results in an increase in the intracellular concentration of cyclic AMP (cAMP). This pathway is negatively regulated by phosphodiesterase, which cleaves cAMP and terminates the signaling.

Identifier: GO:0007189
Synonyms: adenylate cyclase-activating GPCR signaling pathway; G protein signaling, adenylate cyclase activating pathway; G protein signaling, adenylyl cyclase activating pathway; G protein signalling, adenylate cyclase activating pathway; G protein signalling, adenylyl cyclase activating pathway; G-protein signaling, adenylate cyclase activating pathway
Parent terms: is a adenylate cyclase-modulating G protein-coupled receptor signaling pathway
Child terms with annotated genes: adenylate cyclase-activating glucose-activated G protein-coupled receptor signaling pathway (5)
Aspect: biological process
Evidence codes: IEA electronic annotation

Genes annotated directly: acts upstream of or within, IEA (4):
- BCY1 (cAMP-dependent protein kinase regulatory subunit BCY1)
- CJI97_002688
- CJI97_004051
- TPK2 (cAMP-dependent protein kinase catalytic subunit)

Further genes annotated to more specific terms (4):
B9J08_003037, B9J08_005367, CYR1, GPA2
